# Abnormality of immune system physiology

Organism: Homo sapiens
Source: DisGeNET, all sources
Class: Pathologic Function

Score 0.1 to 0.3 (42):
- BUB1 (BUB1 mitotic checkpoint serine/threonine kinase)
- BUB1B (BUB1 mitotic checkpoint serine/threonine kinase B)
- ERCC1 (ERCC excision repair 1, endonuclease non-catalytic subunit)
- ERCC2 (ERCC excision repair 2, TFIIH core complex helicase subunit)
- ERCC5 (ERCC excision repair 5, endonuclease)
- ERCC6 (ERCC excision repair 6, chromatin remodeling factor)
- HSPG2 (heparan sulfate proteoglycan 2)
- IRF8 (interferon regulatory factor 8)
- LFNG (LFNG O-fucosylpeptide 3-beta-N-acetylglucosaminyltransferase)
- MVK (mevalonate kinase)
- NDP (norrin cystine knot growth factor NDP)
- PCCA (propionyl-CoA carboxylase subunit alpha)
- PCCB (propionyl-CoA carboxylase subunit beta)
- PDE4D (phosphodiesterase 4D)
- PRKAR1A (protein kinase cAMP-dependent type I regulatory subunit alpha)
- TBX1 (T-box transcription factor 1)
- TBXAS1 (thromboxane A synthase 1)
- TPI1 (triosephosphate isomerase 1)
- LAGE3 (L antigen family member 3)
- BUB3 (BUB3 mitotic checkpoint protein)
- TRIP13 (thyroid hormone receptor interactor 13)
- CEP57 (centrosomal protein 57)
- SEMA3E (semaphorin 3E)
- CD96 (CD96 molecule)
- APC2 (APC regulator of Wnt signaling pathway 2)
- DLL3 (delta like canonical Notch ligand 3)
- WDR4 (WDR4 tRNA N7-guanosine methyltransferase non-catalytic subunit)
- SETD2 (SET domain containing 2, histone lysine methyltransferase)
- TPRKB (TP53RK binding protein)
- CHD7 (chromodomain helicase DNA binding protein 7)
- OSGEP (O-sialoglycoprotein endopeptidase)
- NUP133 (nucleoporin 133)
- ALG1 (ALG1 chitobiosyldiphosphodolichol beta-mannosyltransferase)
- NUP107 (nucleoporin 107)
- NSD1 (nuclear receptor binding SET domain protein 1)
- ALG12 (ALG12 alpha-1,6-mannosyltransferase)
- HES7 (hes family bHLH transcription factor 7)
- WDR73 (WD repeat domain 73)
- COG7 (component of oligomeric golgi complex 7)
- TP53RK (TP53 regulating kinase)
- RIPPLY2 (ripply transcriptional repressor 2)
- MESP2 (mesoderm posterior bHLH transcription factor 2)

UMLS: C4023616
